Organism: Canis lupus familiaris
Source: Gene Ontology annotations
Aspect: molecular function
Evidence codes: IBA biological aspect of ancestor; IEA electronic annotation

Genes annotated directly (2):
- SLC25A17 (solute carrier family 25 member 17): enables, IBA; IEA
- SLC25A42 (solute carrier family 25 member 42): enables, IEA

GO term: AMP transmembrane transporter activity
Enables the transfer of AMP, adenosine monophosphate, from one side of a membrane to the other.
Identifier: GO:0080122
Synonyms: adenosine monophosphate transmembrane transporter activity
Parent terms: is a adenine nucleotide transmembrane transporter activity; is a purine ribonucleotide transmembrane transporter activity
